Organism: Gallus gallus
Source: Gene Ontology annotations
Aspect: biological process
Evidence codes: IEA electronic annotation

Genes annotated directly: involved in, IEA (7):
- RBPJ (recombination signal binding protein for immunoglobulin kappa J region)
- NOTCH1 (notch 1)
- DLL4 (delta like canonical Notch ligand 4)
- NRG1 (neuregulin 1)
- MED1 (mediator complex subunit 1)
- BMPR1A (bone morphogenetic protein receptor type 1A)
- TGFB2 (transforming growth factor beta 2)

GO term: ventricular trabecula myocardium morphogenesis
The process in which the anatomical structures of the trabecular cardiac ventricle muscle are generated and organized.
Identifier: GO:0003222
Parent terms: is a ventricular cardiac muscle tissue morphogenesis; is a heart trabecula morphogenesis
